Spinal Fractures
Homo sapiens, Rat Genome Database disease ontology annotations

Broken bones in the vertebral column.

Identifier: DOID:9002407
Synonyms: Hangman's Fracture; Hangman Fracture; Spinal Fracture
Parent terms: is a Spinal Injuries; is a Bone Fractures
Evidence codes: IAGP association of genotype and phenotype; IEP expression pattern

Genes annotated directly (9):
- ADIPOQ (adiponectin, C1Q and collagen domain containing): susceptibility, IAGP PMID:24570271
- BGLAP (bone gamma-carboxyglutamate protein): IEP PMID:19641839 | disease progression, IEP PMID:12697366
- CER1 (cerberus 1, DAN family BMP antagonist): susceptibility, IAGP PMID:19113921
- ESR1 (estrogen receptor 1): susceptibility, IAGP PMID:12915669
- IGFBP3 (insulin like growth factor binding protein 3): IEP PMID:9258758
- LEPR (leptin receptor): susceptibility, IAGP PMID:17243864
- RUNX2 (RUNX family transcription factor 2): susceptibility, IAGP PMID:24570271
- S100B (S100 calcium binding protein B): IEP PMID:20304889
- VDR (vitamin D receptor): susceptibility, IAGP PMID:12915669

Shown not to apply (1):
- ESR1 : no association, IAGP PMID:12183765
